Organism: Rattus norvegicus
Source: TISSUES (Jensen lab), experiments channel; confidence from 1 to 5 (part 1 of 4)
Aspect: BrendaTissueOBO

Genes annotated directly (23):
- Tf (transferrin): confidence 4, BodyMap; MIT
- Nup214 (nucleoporin 214): confidence 0, BodyMap | confidence 1, MIT; BodyMap
- Fth1 (ferritin heavy chain 1): confidence 3, MIT
- Ttr (transthyretin): confidence 4, BodyMap; MIT
- Ak6 (adenylate kinase 6): confidence 0, MIT; BodyMap | confidence 1, MIT
- mt-Atp6 (ATP synthase 6, mitochondrial): confidence 3, BodyMap | confidence 4, MIT
- Mt2 (metallothionein 2): confidence 1, BodyMap | confidence 3, MIT
- Slc40a1 (solute carrier family 40 member 1): confidence 1, BodyMap; MIT | confidence 0, BodyMap; MIT
- Alb (albumin): confidence 4, BodyMap
- Mical2 (microtubule associated monooxygenase, calponin and LIM domain containing 2): confidence 1, BodyMap; MIT | confidence 0, MIT
- Pomp (proteasome maturation protein): confidence 0, MIT; BodyMap
- Lsm5 (LSM5 homolog, U6 small nuclear RNA and mRNA degradation associated): confidence 0, BodyMap; MIT | confidence 1, BodyMap; MIT
- Rora (RAR-related orphan receptor A): confidence 1, BodyMap; MIT | confidence 0, BodyMap; MIT
- Rup2 (urinary protein 2): confidence 4, BodyMap; MIT
- Zfp772 (zinc finger protein 772): confidence 0, BodyMap; MIT | confidence 1, MIT
- Gnmt (glycine N-methyltransferase): confidence 0, BodyMap; MIT | confidence 2, MIT
- Sult1c3 (sulfotransferase family 1C member 3): confidence 0, MIT | confidence 3, BodyMap | confidence 2, MIT
- Tcf7l2 (transcription factor 7 like 2): confidence 0, BodyMap | confidence 1, MIT; BodyMap
- AY172581.9: confidence 4, BodyMap | confidence 2, MIT
- AY172581.19: confidence 4, BodyMap
- Rps27a (ribosomal protein S27a): confidence 3, BodyMap | confidence 2, MIT; BodyMap | confidence 1, MIT
- Palm2akap2 (PALM2 and AKAP2 fusion): confidence 1, BodyMap; MIT | confidence 0, BodyMap; MIT
- Rpl35a (ribosomal protein L35A): confidence 0, MIT | confidence 1, BodyMap

Genes annotated directly: confidence 2, BodyMap (42):
- Q6QI84_RAT
- Mk1 (Mk1 protein)
- Hprt1 (hypoxanthine phosphoribosyltransferase 1)
- Zg16 (zymogen granule protein 16)
- AY172581.11
- Clps (colipase)
- Pnliprp1 (pancreatic lipase-related protein 1)
- AY172581.14
- M0R595_RAT
- AY172581.17
- ENSRNOP00000041966
- Hmgn1 (high mobility group nucleosome binding domain 1)
- F7FDC8_RAT
- AY172581.8
- AY172581.1
- Pnliprp2 (pancreatic lipase related protein 2)
- AY172581.12
- Gp2 (glycoprotein 2)
- M0RAW8_RAT
- Trim30c (tripartite motif-containing 30C)
- M0RAE2_RAT
- LOC500877
- Cela3b (chymotrypsin like elastase 3B)
- AY172581.3
- LOC100911498
- M0R927_RAT
- Sycn (syncollin)
- Mup4 (major urinary protein 4)
- AY172581.20
- Rps26l6 (ribosomal protein S26 like 6)
- AY172581.4
- Ctrl (chymotrypsin-like)
- Rpl38 (ribosomal protein L38)
- AY172581.15
- Pla2g1b (phospholipase A2 group IB)
- LOC499136
- Rps20-ps12 (ribosomal protein S20, pseudogene 12)
- AY172581.6
- AY172581.16
- AY172581.21
- AY172581.23
- AY172581.5

Genes annotated directly: confidence 3, BodyMap (22):
- A0A096MJR3_RAT
- Aadacl2fm3 (AADACL2 family member 3)
- AY172581.10
- AY172581.18
- AY172581.2
- AY172581.22
- AY172581.7
- Ccdc152 (coiled-coil domain containing 152)
- Cela2a (chymotrypsin like elastase 2A)
- Cpa1 (carboxypeptidase A1)
- Ctrb1 (chymotrypsinogen B1)
- Leap2
- LOC102550396
- LOC103690821-5
- LOC259244-2
- LOC499823
- M0R7M3_RAT
- Mug1 (murinoglobulin 1)
- Mup5 (major urinary protein 5)
- Pnlip (pancreatic lipase)
- Prss1 (serine protease 1)
- Prss3 (serine protease 3)

Genes annotated directly: confidence 1, BodyMap (117):
Vma21 Ccser1 LOC317588 rCG_62717 Serpini2 Zfp260 LOC685406 Chrna7 F1MA00_RAT Tex56p Nfs1 F1LZY4_RAT LOC685391 Q7TP85_RAT Spink1l Nfe2l3 Tff2 LOC499843 H2aj M0R5F0_RAT Hmgb1-2 Elovl6 Hiat1-ps1 Pcdhb10 Cuzd1
Rps19 D4A7L5_RAT Coa8 F7EUP0_RAT ENSRNOP00000053070 M0R6H0_RAT Serinc4 Gatd1 Hist1h2ah Ascl1 Sycp3 Myl2 Etaa1 Try4 LOC499219 Msmp Reg1a LOC100363193 Zfp566 Sptssb Faah Ska3 Nme5 Ncbp2 Vom2r52l1
F7F730_RAT Pln LOC500948 NEWGENE_1311937 Hjurp Sftpc Myl1 LOC102548541 Atp2a1 Best1 LOC103694506 D3Z8W1_RAT Lrrc2 D3ZGY4_RAT Rn50_X_1141.3 Prss2 Bpnt2 LOC100912030 Mb Speer4cl5 Pvalb Q7TPL0_RAT Dkk4 Hnrnpab Syce2
Ube2d2b LOC499565 Slco1a6 LOC498414 M0R6V5_RAT Pnpla5 Ckm Slc25a51 ENSRNOP00000066610 Tcim Pnoc AY172581.13 Pgam2 Ccdc39 LOC498759 ENSRNOP00000064495 Gns F2rl2 M0RCB1_RAT M0RAB1_RAT Myl3 Actc1 Pigm H2bc1 F7F9J5_RAT
Krt23 M0R6A8_RAT M0R606_RAT Rps6 Agbl4-2 Cimip2a Tnni2 Ttn Rbm39 LOC100361645 Acta1 M0RDJ9_RAT Erp27 Cfap276 F7FKF2_RAT M0RAJ0_RAT Rn50_X_0746.3

Genes annotated directly: confidence 4, BodyMap | confidence 3, MIT (6):
- AY172581.24
- Fabp1 (fatty acid binding protein 1)
- Gc (vitamin D binding protein)
- Hp (haptoglobin)
- Apoe (apolipoprotein E)
- mt-Co1 (cytochrome c oxidase I, mitochondrial)

Genes annotated directly: confidence 0, MIT (1726):
1700092M07Rik, A0A096MIY6_RAT, A0A096MJJ0_RAT, A0A096P6M4_RAT, A0A0G2K2F9_RAT, A0A0H2UHJ3_RAT, A3galt2, A630001G21Rikl, Aatk, Abca16, Abca4, Abca7, Abcb9, Abcc8, Abhd3, Ablim2, Abo, Ace, Ace2, Acot6, Acp4, Acr, Acsbg1, Actl7b, Actr3b,
Acvr2b, Adam22, Adam33, Adam8, Adamts14, Adamts15, Adamts17, Adamts6, Adamtsl3, Adamtsl5, Adcy3, Add2, Adgra2, Adgrf3, Adgrg1, Adgrg5, Adm, Adm2, Adora2b, Adrb1, Adrb2, Aff3, Agap2, Ager, Agrp,
Aifm3, Aim2, Ajm1, Ak1, Akna, Aldh3b1, Aldoc, Allc, Alox12, Alox5, Amhr2, Ampd3, Amz1, Ankmy1, Ankrd13b, Ankrd13d, Ankrd22, Ankrd55, Ankrd65, Ano1, Antxr1, Aoc1, Aox2, Ap1m2, Apba2,
Apbb1ip, Apc2, Apln, Apobec3, Apobr, Aqp7, Arhgap19, Arhgap22, Arhgap27, Arhgap28, Arhgap33, Arhgap44, Arhgef25, Arid3a, Arid5a, Arl10, Arl5c, Armcx2, Armcx4, Armcx6, Art3, Art4, Ascl2, Asf1b, Asic5,
Atad5, Atl1, Atn1, Atp13a5, Atp1b2, Atp2b4, Atp6v0d2, Atxn7l2, Auts2, B3gnt7, B4galt2, B4galt4, Bahcc1, Baiap3, Batf, Batf3, Bcl11a, Bcl2, Bcorl1, Bean1, Begain, Bend3, Bend5, Bex1, Bex2,
Bfsp1, Bhlhe41, Blk, Blnk, Bmp4, Bmper, Boc, Bok, Brdt, Brms1l, Brsk1, Bst1, Btc, Btg1b, Btla, Bub1b, C10h17orf100, C130050O18Rikl, C13h1orf116, C13h2orf76, C14h1orf146, C14h7orf57, C15h8orf58, C19h16orf46, C1h11orf24,
C1h16orf54, C1qtnf2, C1qtnf3, C1qtnf4, C1qtnf6, C1qtnf7, C3ar1, C3h15orf62, C3h9orf50, C5ar1, C5h1orf159, C5h9orf43, C7h22orf23, C8h3orf18, C8h3orf62, Ca11, Ca9, Cachd1, Cacna2d2, Calhm6, Calml3, Camkk1, Camkmt, Cand2, Capn6,
Card14, Carmil2, Carns1, Caskin1, Catip, Cbarp, Cbfa2t3, Cblc, Cbr1l2, Cbr3, Ccdc102a, Ccdc106, Ccdc120, Ccdc157, Ccdc158, Ccdc160, Ccdc3, Ccdc34, Ccdc57, Ccdc61, Ccdc68, Ccdc69, Ccdc71l, Ccdc88b, Ccdc88c,
Ccdc92, Ccl1, Ccl2, Ccl7, Ccm2l, Ccn3, Ccn5, Ccne1, Ccnjl, Ccr7, Ccrl2, Ccsap, Cct6b, Cd101, Cd19, Cd2, Cd209a, Cd226, Cd244, Cd27, Cd300c, Cd300c2, Cd300lg, Cd33, Cd36l1,
Cd3d, Cd3e, Cd3g, Cd40, Cd52, Cd6, Cd72, Cd79a, Cd79b, Cd96, Cdc45, Cdc6, Cdc7, Cdca2, Cdca3, Cdca7, Cdcp2, Cdh11, Cdh13, Cdh24, Cdh3, Cdhr2, Cdk1, Cdk5r1, Cdkl2,
Cdkn2b, Cdr2, Cdt1, Celsr2, Cenpa, Cenpe, Cenph, Cenpk, Cenpn, Cenpt, Cenpw, Cep41, Cep55, Cep72, Cercam, Cers3, Ces2, Ces2b, Cetn4, Cfap184, Cfap300, Cfap45, Cfap53, Cfap68, Cfap77,
Cfb-2, Cgas, Cgref1, Ch25h, Chaf1a, Chaf1b, Chchd4-ps1, Chp2, Chrdl1, Chrnb1, Chst1, Chst12, Chst14, Chst3, Chst6, Chst7, Chtf18, Ciita, Cilp, Cimip5, Ciroz, Cit, Cited1, Cited4, Ckap2,
Ckap2l, Ckap4, Clba1, Clca5, Clcf1, Cldn4, Cldn5, Cldn6, Clec11a, Clec2d2l1, Clec3b, Clic5, Clnk, Cma1, Cmah, Cngb1, Cnn1, Cnpy1, Cntfr, Cntnap1, Cntrob, Col16a1, Col20a1, Col24a1, Col26a1,
Col4a3, Col5a3, Col8a1, Col8a2, Colgalt2, Comp, Coro2a, Coro2b, Coro6, Cox4i2, Cox6b2, Coxfa4l3, Cpa3, Cplx2, Cpne2, Cpt1c, Cpxm1, Cpxm2, Crip3, Crispld2, Crmp1, Crocc, Crygs, Csf3r, Cspg4b,
Cspg5, Cst6, Ctsw, Ctxn1, Cx3cl1, Cx3cr1, Cxcl13, Cxcr3, Cycs-ps9, Cyp1a1, Cyp26b1, Cyp2c55, Cyp2s1, Cyp2s1-ps1, Cytl1, D3Z9G3_RAT, D3ZAK6_RAT, D3ZB50_RAT, D3ZC54_RAT, D3ZG03_RAT, D3ZG05_RAT, D3ZGS7_RAT, D3ZHU9_RAT, D3ZJY5_RAT, D3ZKG6_RAT,
D3ZKU5_RAT, D3ZLH9_RAT, D3ZM33_RAT, D3ZMU9_RAT, D3ZN79_RAT, D3ZQM9_RAT, D3ZQR5_RAT, D3ZQW7_RAT, D3ZS22_RAT, D3ZT78_RAT, D3ZUD1_RAT, D3ZUF0_RAT, D3ZV50_RAT, D3ZVF5_RAT, D3ZVH2_RAT, D3ZW57_RAT, D3ZWL0_RAT, D3ZXK6_RAT, D3ZZ08_RAT, D3ZZ95_RAT, D3ZZH9_RAT, D4A201_RAT, D4A219_RAT, D4A3P7_RAT, D4A412_RAT,
D4A420_RAT, D4A5Y5_RAT, D4A6B9_RAT, D4A6W6_RAT, D4A771_RAT, D4A7Z2_RAT, D4A9Q3_RAT, D4AAL7_RAT, D4AAY6_RAT, D4ACX1_RAT, D4AD70_RAT, D4ADK9_RAT, D4ADM5_RAT, D4AE10_RAT, D4AE42_RAT, Dach1, Dact1, Dagla, Dbn1, Dcdc2a, Dclk1, Dclk2, Dctd, Ddx25, Ddx3y,
Def6, Defa3, Defa5, Defb27, Defb36, Degs2, Dennd1c, Depdc1b, Dgcr2, Diablol1, Diaph3, Diras3, Dkk2, Dkk3, Dlg4, Dlg5l13, Dlgap5, Dnaaf8, Dnai4, Dnai7, Dnajc27, Dnd1, Doc2g, Dok3, Dpep2,
Dppa4, Dpysl3, Drc3, Drc4, Drc8, Dscc1, Dsg1, Dsn1, Duox1, Dus4l, Dusp15, Dusp18, Dusp26, Dusp4, Dusp8, Dux4, Dync2li1, Dyrk3, Dzank1, Dzip1, Dzip1l, E2f1, E9PU78_RAT, Ebf1, Ebf4,
Echs1, Ecrg4, Ect2, Eda, Edn1, Eef1a2, Eef1akmt3, Efhc1, Efhd1, Egfl6, Egfl8, Egr3, Ehf, Eid2b, Eif5a2, Elf3, Elf4, Emilin2, Endod1, Enho, Enkd1, Enox1, ENSRNOP00000065457, Entpd2, Entrep2,
Entrep3, Eomes, Epb41l3, Epb41l4a, Epb42, Ephb3, Epm2a, Epop, Ercc4, Erich5, Espl1, Etv1, Eva1c, Evc2, Exoc3l4, Eya2, F13a1, F1LT46_RAT, F1LTG5_RAT, F1LTW8_RAT, F1LVW2_RAT, F1LW85_RAT, F1LYI5_RAT, F1LYJ1_RAT, F1LYR7_RAT,
F1LYU4_RAT, F1LZC5_RAT, F1LZH0_RAT, F1M040_RAT, F1M0K6_RAT, F1M1M2_RAT, F1M2N4_RAT, F1M3Y3_RAT, F1M3Y4_RAT, F1M4C7_RAT, F1M4R1_RAT, F1M5L5_RAT, F1M706_RAT, F1M7B3_RAT, F1M7Z6_RAT, F1MAE7_RAT, F7ETL6_RAT, Faap24, Faim, Fam107a, Fam110c, Fam110d, Fam111a, Fam114a1l1, Fam124a,
Fam131c, Fam13c, Fam161b, Fam167a, Fam171a2, Fam217a, Fam222a, Fam229a, Fam229b, Fam24b, Fam43a, Fam72a, Fam78a, Fanca, Fancb, Fblim1, Fbln2, Fbp2, Fbxl16, Fbxl17l1, Fbxl18, Fbxl21, Fbxl7, Fbxl8, Fcer2,
Fcgr2a, Fcho1, Fchsd1, Fcmr, Fcnb, Fcrl1, Fcrla, Fendrr, Fev, Fgf11, Fgf12, Fgfbp3, Fhdc1, Fhl3, Fibin, Fignl1, Filip1, Fjx1, Fkbp10, Flrt2, Fmnl1, Fmod, Fndc1, Fndc5, Fos,
Foxm1, Foxs1, Fpr2, Frmd4a, Frmpd1, Fry, Fscn3, Fst, Fstl3, Ftl1l2, Fut4, Fut7, Fxyd3, Fxyd7, Fzd2, Fzd3, Gab2, Gabrp, Gabrr2, Galnt12, Galnt6, Galnt7, Gapt, Garin5a, Gas2l3,
Gas7, Gata2, Gata3, Gbp3, Gca, Gdf1, Gdf11, Gdpd2, Gdpd5, Gfpt2, Ggn, Ggt1, Ggt7, Gimap1, Gins1, Gins3, Gipc2, Gipc3, Gja5, Gjc1, Gjc2, Gkn1, Glb1l2, Gli3, Glipr2,
Glis2, Glod5, Glp2r, Gmds, Gnal, Gnas, Gnat2, Gng13, Gng8, Golm2, Gp1bb, Gp9, Gpat2, Gpc2, Gpc6, Gpr132, Gpr135, Gpr153, Gpr157, Gpr171, Gpr27, Gpr31, Gpr37, Gpr4, Gpr65,
Gpr68, Gpr88, Gpsm1, Grap2, Grhl3, Grik5, Gstm6, Gsto2, Gtf2ird1, Gzmk, Haghl, Hapln2, Hapln3, Hbegf, Hbq1b, Hcar1, Hcar2, Hdac1l, Hdac9, Hdgfl3, Heatr4, Hemgn, Heph, Hey1, Heyl,
Hhat, Hhipl1, Hic1, Hipk4, Hist1h2af, Hist2h2aa2, Hivep3, Hmgb3-2, Hormad2, Hoxb2, Hoxb3, Hoxb4, Hoxb5, Hoxb6, Hoxb7, Hr, Hrc, Hrct1, Hrob, Hs3st1, Hs3st6, Hsd17b1, Hsf2bp, Hsh2d, Hsp90aa1-ps17,
Hspa12a, Hspa1a, Hspa2, Hspb2, Htra3, Hvcn1, HVR01_RAT, Hyal3, Icam4, Icos, Ier5l, Ifgga4l, Ifit1, Ifitm10, Igdcc3, Igf1r, Igf2, Igf2bp2, Igflr1, Igkv2-112l2, Igll1, Igsf9, Ikzf3, Ikzf4, Il10,
Il17b, Il17d, Il17rd, Il17re, Il1rl1, Il21r, Il23a, Il2ra, Il31ra, Il4, Ildr1, Impdh1, Inava, Incenp, Inha, Inka1, Insl3, Insyn1, Ints1, Iqgap3, Irag1, Irak1bp1, Irx2, Irx5, Itga3,
Itga8, Itgax, Itgb4, Itgb6, Itgb7, Itgbl1, Itk, Jag2, Jph3, Jph4, Kash5, Kazald1, Kazn, Kbtbd11, Kcnab2, Kcne4, Kcnh2, Kcnj16, Kcnj5, Kcnk12, Kcnk13, Kcnk3, Kcnmb2, Kcnn1, Kcnn4,
Kcnq1, Kcns3, Kcp, Kctd1, Kctd13, Kctd15, Kctd17, Kel, Kiaa1107, Kiaa1614, Kiaa1755, Kif12, Kif18a, Kif18b, Kif20b, Kif21b, Kif22, Kif23, Kif26a, Kif26b, Kif2c, Kif3c, Kif4a, Kif5a, Kif6,
Kif7, Kif9, Kifc1, Kirrel1, Kiss1, Klc3, Klf1, Klf4, Klhdc1, Klhdc8a, Klhdc8b, Klhl23, Klhl29, Klhl4, Klhl41, Klhl6, Klrb1a, Klrb1f, Klrg2, Knstrn, Krt2, Krt7, Krtcap3, Lad1, Lag3,
Lamb3, Lamc2, Lax1, Lca5, Lenep, Lgr5, Lgsn, Lhx6, Lig1, Limk1, Lin9, Linc00176, Lmntd2, Lmo3, Lmx1b, LOC100362409, LOC100909797, LOC100909964, LOC100910336, LOC100910370, LOC100911902, LOC100912026, LOC100912365, LOC103691310, LOC297756,
LOC362863, Loxl1, Lpar2, Lpar5, Lpcat4, Lpgat1l1, Lrfn1, Lrfn3, Lrrc17, Lrrc24, Lrrc46, Lrrc4b, Lrrc56, Lrrc75b, Lrrc8e, Lrrcc1, Lrrn4, Lsm6, Ltbp2, Ltbp3, Lurap1, Ly6g5b, Lyl1, Lypd3, Lzts1,
M0R4Y7_RAT, M0R566_RAT, M0R5J4_RAT, M0R5K9_RAT, M0R5R7_RAT, M0R660_RAT, M0R665_RAT, M0R6L9_RAT, M0R6M1_RAT, M0R7P6_RAT, M0R829_RAT, M0R8N3_RAT, M0R9I5_RAT, M0R9R6_RAT, M0R9U2_RAT, M0RA79_RAT, M0RA85_RAT, M0RAR2_RAT, M0RAZ2_RAT, M0RBB1_RAT, M0RBP7_RAT, M0RCM6_RAT, M0RCS3_RAT, M0RCU6_RAT, M0RCY2_RAT,
M0RD98_RAT, M0RDZ7_RAT, M0RE02_RAT, Maff, Magea14, Magee1, Mal, Mamdc4, Mamstr, Mansc1, Map2, Map3k15, Map3k6, Map3k7cl, Map4k1, Map6, Mapk10, Mapk13, Mark1, Matcap1, Matk, Matn2, Mcemp1, Mcm3, Mcm5,
Mcm8, Mcpt10, Mcpt8, Mcub, Mdfi, Mdh1b, Mecom, Mefv, Megf6, Meis3, Mettl24, Mex3b, Mex3d, Mfap2, Mfap5, Mfsd14a, Mgarp, Mgat3, Mia, Mical1, Micall2, Minpp1-ps1, Mllt11, Mmd, Mmp17,
Mmp23, Mmp9, Mmrn1, Mok, Morn4, Mpig6b, Mpo, Mpp3, Mpped1, Mrc2, Mrgprf, Ms4a1, Ms4a4c, Ms4a6c, Msantd3, Msc, Mst1r, Mtbp, Mtf1, Mthfd1l, Mtss2, Muc1, Mustn1, Mvb12b, Mxra7,
Mybl1, Myh7b, Myl4, Mypop, Myrip, Mzb1, Mzf1, Naa11, Nab2, Nanos1, Nap1l3, Nat14, Nat3, Nat8f3, Nat8f5, Nav1, Nbl1, Ncam1, Ncam2, Ncaph, Ncr1, Ndc80, Ndn, Ndnf, Ndrg4,
Ndufb4l4, Necab2, Neil2, Nek2, Neto2, Neurl1b, Nfatc2, Nfatc4, Nfkbid, Ngf, Ngfr, Nherf4, Ninj2, Ninl, Nkd2, Nlgn2, Nod2, Nol3, Nol4l, Nos1, Notch3, Notch4, Nova1, Nova2, Np4,
Nphp4, Npr2, Nptx2, Nptxr, Nr2f1, Nr4a1, Nr4a2, Nradd, Nrarp, Nrcam, Nrgn, Nrm, Nrn1, Nsl1, Ntf4, Ntm, Ntn3, Ntn4, Ntng2, Ntrk1, Ntrk3, Nuf2, Numbl, Nxpe5, Nxph4,
Nynrin, Obsl1, Ogdhl, Olfml2a, Olfml2b, Olr1585, Olr36, Optc, Or10aa3, Or2b4, Or2y1g, Or51e1, Or6s1, Orai2, Orc6, Osbp2, Osbpl10, Osbpl5, Osbpl6, P2rx1, P2rx2, P2rx3, P2ry10, P2ry4, P2ry6,
Pabpc4-ps1, Padi2, Paqr4, Paqr6, Pard6a, Parm1, Parpbp, Pask, Pate2, Pate6l, Patel14l3, Patl2, Pax5, Pax8, Pbk, Pcare, Pcdha4, Pcdhga10, Pcdhgb6, Pcdhgb7, Pcdhgb8, Pcp4, Pcsk4, Pcyox1l, Pde4a,
Pde6c, Pde6h, Pdgfb, Pdgfd, Pdgfrl, Pdilt, Pdk3, Pdlim4, Pdpn, Pdxp, Pdzd2, Pdzk1ip1, Pdzph1, Peg12, Pfkfb4, Pfn3, Pgap4, Pgk1l1, Phactr1, Phf21b, Phlda2, Pi16, Piezo2, Pik3c2b, Pik3cg,
Pik3ip1, Pik3r5, Pik3r6, Pilra, Pilrb-ps1, Pilrb2l9, Pitpnm3, Pkd1l2, Pkib, Pkmyt1, Pknox2, Pla2g4c, Pla2g7, Plaat1, Plaur, Plcd3, Plcl1, Plekhh3, Plekhn1, Plekhs1, Plet1, Plk1, Plk4, Plod2, Plppr2,
Plxna4, Pmaip1, Pmel, Pmepa1, Podxl2, Pola2, Pole3-ps3, Pomc, Pou2af1, Ppil6, Ppp1r13l, Ppp1r16b, Ppp1r1b, Ppp1r2l1, Ppp1r36, Ppp1r3e, Ppp1r3g, Ppp2r3b, Prag1, Prdm1, Prdm11, Prdm5, Prdm6, Prima1, Prkar2b,
Prkcq, Prkd1, Prob1, Prok1, Prr11, Prr15, Prr15l, Prr22, Prr32, Prr5l, Prr7, Prrt1, Prrx1, Prss12, Prss21, Prss22, Prss36, Prss39, Prx, Pspn, Ptcra, Ptgdr2, Ptgds, Ptger4, Ptges3l,
Ptgir, Ptk7, Ptpn14, Ptpn22, Ptpn7, Ptprn2, Ptprr, Ptpru, Ptrhd1, Pttg1, Pvr, Q7TPK5_RAT, Qpct, Rab19, Rab25, Rab7b, Rabif, Racgap1, Rad18, Rad51, Rad51c, Rai2, Ralgps1, Rap1gap, Rapgefl1,
Rasd2, Rasgrp4, Rasl11b, Rasl12, Rbfox1, Rbp2, Rbpjl, Rccd1, rCG_21066, rCG_21069, rCG_34378, rCG_56857, Rec8, Recql4, Reep1, Reep2, Rell2, Relt, Rem1, Rem2, Rep15, Rexo5, Rflnb, Rftn2, Rfx6,
Rgcc, RGD1561143, RGD1565478, Rgma, Rgs4, Rgs6, Rgs9bp, Rhbdl1, Rhbdl3, Rhov, Rhoxf5, Rims3, Rlim, Rmi2, Rn50_X_0663.2, Rn50_X_0711.1, Rn50_X_0713.4, Rn50_X_0713.5, Rnase10, Rnase11, Rnf122, Rnf150, Rnf151, Rnf208, Rnf227,
Rnf24, Robo4, Rom1, Ropn1l, Rpl14l1, Rpl19l1, Rpl23al1, Rpl36al1, Rpl7a-2, Rplp2, Rplp2l3, Rps12l1, Rps12l4, Rps19l1, Rps24l3, Rps26l1, Rps27l3, Rps29-ps15, Rps6ka2, Rps6ka6, Rps6kl1, Rps8l1, Rsph3, Rsph9, Rspo1,
RT1-Db2, RT1-DOa, RT1-DOb, RT1-M4, Rtl6, Rtn1, Rundc3b, Runx1, Runx1t1, Ryr1, S1pr4, S1pr5, Sack1d, Sall2, Sall4, Sapcd2, Sass6, Satb1, Sbsn, Sbspon, Scara5, Scarf2, Scg3, Scg5, Scgb1c1,
Schip1, Scin, Scnn1a, Sctr, Scube3, Scx, Sdhaf1, Sdk2, Sec31b, Sema3g, Sema4c, Sema5a, Sema6b, Sema7a, Septin3, Septin5, Septin8, Serinc2, Serp2, Serpina3a, Serpine1, Sez6l, Sfn, Sfrp1, Sgip1,
Sgo2, Sh2b2, Sh2d1b, Sh2d2a, Sh3bgr, Sh3gl2, Sh3pxd2b, Shbg, Shc2, Shisa3, Shisa4, Shisal2a, Siglece, Siglecg, Sipa1l3, Sirpal1, Ska1, Skap1, Sla2, Slamf6, Slamf7, Slamf9, Slc10a2, Slc10a6, Slc12a5,
Slc13a2, Slc14a1, Slc16a9, Slc17a8, Slc1a5, Slc1a6, Slc1a7, Slc22a6, Slc23a3, Slc23a4, Slc24a2, Slc25a22, Slc25a27, Slc25a34, Slc26a10, Slc27a3, Slc29a4, Slc2a4, Slc30a3, Slc37a1, Slc38a5, Slc38a8, Slc41a3, Slc49a3, Slc4a11,
Slc52a3, Slc5a1, Slc7a4, Slco1a5, Slco3a1, Slfnl1, Slit3, Slpi-ps1, Smarca1, Smim3, Smim35, Smpdl3b, Snai1, Snca, Snph, Snrpd2l, Snu13-ps5, Snx32, Socs1, Sorcs2, Sost, Sox15, Sox17, Sox7, Sox9,
Spag5, Spag8, Spata3, Spata33, Spc25, Spdl1, Spef1, Speg, Spetex2l1, Sphkap, Spib, Spint1, Spire1, Spmip6, Spns3, Spsb1, Spsb2, Sptb, Srcin1, Srgap1, Srms, Ssc4d, Sspn, Ssuh2, St14,
St6galnac2, Stap1, Stc1, Steap1, Sting1, Stk26, Stk32c, Stk39, Ston1, Stx1a, Stxbp1, Styxl2, Sulf1, Sult2b1, Sult5a1, Susd2, Susd3, Susd4, Suv39h2, Sv2a, Svep1, Sybu, Syce1, Syn2, Syn3,
Syngap1, Syngr4, Synpo2, Syt11, Syt17, Syt2, Syt7, Syt9, Sytl1, Tac3, Tafa2, Tafa3, Tagap, Tal1, Tasl, Tbc1d10c, Tbc1d16, Tbkbp1, Tbx10, Tbx19, Tbx21, Tcaf2, Tcea2, Tdp1, Tdrp,
Tead4, Tenm2, Tenm3, Tex21, Tex36, Tex38, Tfap4, Tfpi2, Tgfb1i1, Tgfb2, Tgfbr3l, Tgif2, Thbs4, Thsd1, Thsd7a, Thy1, Tigd5, Tlcd5, Tle6, Tlr1, Tlr12, Tlr5, Tlr9, Tmbim7, Tmc8,
Tmco3-2, Tmeff2, Tmem100, Tmem107, Tmem108, Tmem116, Tmem117, Tmem119, Tmem120b, Tmem121, Tmem138, Tmem156, Tmem158, Tmem167b-ps1, Tmem255b, Tmem273, Tmem278, Tmem35b, Tmem44, Tmem63c, Tmem71, Tmem81, Tmem89, Tmem8b, Tmie,
Tmod4, Tmprss12, Tmprss9, Tmsb15b2, Tnfaip8l3, Tnfrsf18, Tnfrsf19, Tnfrsf21, Tnfrsf25, Tnfrsf4, Tnfsf13b, Togaram2, Tonsl, Tor4a, Tox2, Tpbg, Tpi1, Tppp3, Tpsab1, Tpsb2, Traf3ip3, Traip, Tram1l1, Trem3, Treml1,
Treml2, Trerf1, Tril, Trim15, Trim17, Trim43a, Trim62, Trim69, Trim7, Trip13, Triqk, Trpc2, Trpm4, Trpv1, Trpv2, Tshz2, Tspan2, Tspan32, Tspan5, Tspoap1, Tspyl5, Ttc12, Ttc9, Ttll1, Ttll10,
Ttll3, Tubb1, Tubb2b, Tube1, Tubg2, Tvp23a, Twist1, Twist2, Txk, Ubap1l, Ube2c, Ube2q2l, Ube2t, Uhrf1, Unc13b, Unc13d, Unc5b, Upk1a, Upk1b, Upk3b, Uqcc1-ps1, Ush2a, Usp27x, Usp35, Usp43,
Ust, Vash1, Vax2, Vegfd, Vipr2, Vldlr, Vps37d, Vsig10l, Vstm4, Vwa5a, Was, Wasf3, Wdr27, Wdr31, Wdr77, Wdr86, Wdr97, Wfdc6a, Wipf3, Wnk2, Wnk4, Wnt5b, Wnt9a, Wnt9b, Wscd1,
Wtip, Xcr1, Xkr4, Xrcc2, Xrcc3, Yif1b, Zap70, Zbp1, Zbtb12, Zbtb3, Zbtb47, Zbtb7c, Zbtb8a, Zc2hc1c, Zc3h12a, Zc3h12d, Zcchc12, Zfhx2, Zfp112, Zfp13, Zfp296, Zfp316, Zfp334, Zfp354c, Zfp366,
Zfp367, Zfp385d, Zfp423, Zfp428, Zfp438, Zfp449, Zfp462, Zfp473, Zfp503, Zfp521, Zfp541, Zfp579, Zfp580, Zfp786, Zfp819, Zfp853, Zfp862, Zfp956, Zfpm2, Zfr2, Zmiz2, Zmynd12, Znf354b, Znf454, Zscan2,
Zswim9

Genes annotated directly: confidence 2, BodyMap; MIT (892):
Mapk14 Aass Aprt Sucla2 Sec62 Slc19a2 Txndc5 Mrpl20 Rpl37l1 Cct4 Ndufa5 Timm13 Qprt Igfals Aqp8 Ctdsp1 Psmd7 Hgfac Kmo Chchd3 Pcyt2 Abat Prkd3 Slc17a3 Prpsap1
Nipsnap3b Ubl5 Irf3 Akr7a3 Trap1 Mrpl23 Lman2 Aspg Ptp4a2 Ginm1 Tcp1 Psmd11 Aup1 Cluh Hspb8 Snd1 Aars1 Galk1 Naprt Saraf Psmc1 Eif3l Ppp2r5a Atl2 Cebpa
Slc31a1 Tcn2 Pklr Rps17 Mlycd Pdk2 Mug2 Cdc42 Uroc1 Pgrmc2 Ppp1r3b Gcsh Mlf2 Psme2 Nr1h3 Marchf2 Cfhr2 Ak4 Mvb12a Cpt1a Slc25a25 Dnajb11 Psmc2 Ugt2b1 C1qb
Napa Ergic3 Sdhc Tufm Atf5 Masp2 Kyat3 Osgin1 Slc25a15 Actg1 Tmed9 Nr2f6 H6pd Esd Atp1a1 Ssr2 Sec14l2 Suclg2 Dhtkd1 Cdh2 Mmp19 Sem1 Rpn2 Aspdh Sra1
Aplp2 Tmem140 Psmd1 Serbp1 Enpp2 Ap2m1 Gchfr Fahd1 Erbb3 Kdelr2 Slc25a1 Ormdl3 Churc1 H2az1 Acox3 Nucb1 Stbd1 Lrp5 Chek1 Rarres1 Auh Cpn2 Ndufb2 Mdh2 Pink1
Glo1 Shmt2 Taf3 Rab7a Mrps16 Pkdcc Cxcl12 Scly Smpdl3a Mfsd2a Tmem63b Cers2 Cpn1 C10h5orf15 Gsta4 Eif4b Tkt Carhsp1 Tax1bp1 Slc22a18 Mtfr1l Ddost Msmo1 Kars1 Herpud1
Arhgdia Sdhb Spink1 Lamtor2 Selenot St13 Polr2e Cdk2ap2 Eif5a Rrbp1 Hnf4a Vapa Fuca1 Wdr83os S1pr1 Dpyd Ivd Nedd8 Pid1 Urah Ndufs5 Poldip2 Cd74 Cdh1 Eif4g2
Mid1ip1 Pnkd Nme4 Por Pgm1 Acad11 Rps15 Fis1 Ndufb10 Mea1 Ppdpf Paqr9 Uqcrc1 Prdx2 Gch1 Galm Eif3f Hadha Eci1 Ddrgk1 Cox7a2l Trmt112 Rpn1 RT1-S3 Vdac1
Gde1 Smdt1 Atp6v0b Arpc3 Pon2 Wfdc21 C13h1orf115 Rpl5 Bckdha Suox Cmpk1 Nipsnap1 Csrp1 Mcfd2 Etfdh Paqr7 Mpst Cyb5r3 Tprg1l Atf4 Plpp3 Sparc Swi5 Cstb Hypk
Adhfe1 Idh2 Rps16 Slc25a11 Raf1 Rps15a Ptma Slc17a2 C1qa Ldlr Slco2a1 Atp5mc2 Ptprf Depdc7 Pcbd1 Bphl Ndufb11 Acaa1a Rps4x-2 Psmf1 Hebp1 Spint2 Hba-a2 Cox6b1 Cyp3a2
Pccb Psmd8 Sel1l Vegfa Pla2g12b Ddi2 Rps24 Eif4a1 Cbs Psenen Mia2 Stac3 Haao Ccs Tmt1b Mmadhc Csad Tmbim4 Cyc1 Rnaset2 Slc22a28 Vdac2 Ddb1 Slc22a8 Aamp
Pbld1 Blvrb Ech1 Ap2s1 Pros1 Slco1a1 Mthfd1 Mttp Ptgr1 C18h18orf32 Tcf25 Grn H3f3a Fdx1 Lasp1 Gclm Cyp4f1 Copa Rpl11 Dmgdh Sec61g Rab2a Ostc Rps27l Pcsk9
Plxnb2 Ndufa11 C19h19orf53 Tmem86b Ces2a Slco2b1 Slc22a1 Ndufa7 Slc25a39 Prodh1 Nnmt Atxn10 Tmem256 Proz Mgst3 Gcgr Rps21-2 Rcan1 Sat1 Gstk1 Timm23 Elob Bdh1 Acsm5 Dap
Ndufa10 Cpq Arf5 Ndufv2 Pglyrp2 Man1a1 Cmtm6 C1rl Sidt2 Slc39a7 Entpd5 Prdx4 Manf Lpcat3 Tmed10 Rer1 Nsfl1c Slc37a4 Ran Cops9 Akr1e2 Ndufv3 Il6st Tmem97 Hspa9
Ca8 Ndufs3 Park7 Rpl26 Ppp2r1a Eno1 Hexa Hacl1 Csnk2b Slc26a1 Mrps7 Txn2 Sec11a Eif6 Mpnd Sumo3 Ltbr Rpl18a Rpl7 Nudt4 Gstt3 Ndufs7 Pank1 Plbd1 Cd59b
Sar1b Hnrnpf Cyb5b Cyp39a1 Tsc22d1 Lect2 Rab5if P2ry2 Sfxn1 Rbp1 Hsd17b10 Pald1 Rpl39 Rpl29 Rps28 Gpld1 Slc25a23 Psmd2 Sec61b Sptssa Dcxr Jak1 Aldh1l1 Rpl12 Ptges3
Sema4g Rnf181 Grina Aldh1l2 Cyp2j10 Mims2 Mst1 Psma5 Krt8 Tfr2 Lonp1 Tmem50a Sdf4 Col18a1 Xbp1 Lsr Txnl1 Eif3c Gne Psmb1 Ndufb7 Cox5a Srsf5 Bloc1s1 Tmprss6
Dhcr24 Rnf130 Uqcrq Uqcr11 Ndufc1 Tmem14c Hes6 Map2k2 Cox7a2 Tomm6 Xdh Psma6 Sod2 Gls2 Ubxn1 Hm13 Ubqln1 Pgam1 Gdi2 Rps2 Psmb2 Larp1b Cyp2d5 Asgr2 Ss18l2
Myl12a Ttc36 Glyctk Rab5c Sh3bgrl Sqor Pttg1ip Avpr1a Sardh Dhcr7 Ahsa1 Suclg1 F1M6Y6_RAT Timd2 H3f3b Hdlbp Atox1 Xylb Dynlrb1 Mrpl33 Coq9 Rps18l1 Abcd3 Nherf1 Ndufa8
Masp1 Derl1 Akr7a2 Tm9sf2 Iscu Abcc6 Qdpr Pgpep1 Psmc3 Atp6v1f Optn Atp6v0c Psmc5 Nr1h4 Fdft1 Rpl30 Ak2 Rps25 Fcgrt Erp44 Psma1 Tex261 Tmt1a Lypla1 Mrpl17
Ilrun Spg21 Tram1 C20h6orf89 Mrpl27 Agxt2 Fmo5 Tbca Dnaja3 Hpn Fmo1 Gsto1 Gna12 Cisd1 Slc25a47 Apon Gstt1 Smim14 Prdx6 Echdc3 Tmem223 Ctsd Crip2 Agtr1a Psma2
Rpl37a-ps1 Psmc4 Btf3 Habp2 Cabp2 Fam162a Shmt1 Xpnpep2 Hnrnpa2b1 Ninj1 Ecm1 Chchd1 Cope Pipox Micos10 Wbp1l Clec4f Ssna1 Puf60 Gpt Hint2 Albfm1 Hsd3b5 Serp1 Klkb1
Calu Rpl9 Rpl13 Ggcx Cideb Smlr1 Cyp2b2 Eif3g Cnn3 Rdx RGD1559600 Cald1 Romo1 Tmem59 Dhrs3 Hnrnpk Ppm1a Os9 Mapk9 Tmsb10 Akr1c1 Rps7 Il4r C1qc Agpat2
Eif4h Eif4a2 Uso1 Ugdh Eprs1 Rpl15 Tmem176a Hjv Nadk Arf4 Npc2 Colec11 Notum Ctbs Msra Arl1 Gas6 Hint1 Fxyd1 Rpl27a F11r Ppp1cc Ppa1 Akr1c12 Nbr1
Ost4 Phb2 Net1 Rps3a Sdc4 Rab5b Eif3k Ndufc2 Ceacam1 Rtraf Macrod1 Arfgap2 Acads Hsbp1 Dhrs4 Mrpl15 Lgals9 Nme3 Creg1 Erp29 Hist1h2bc Cst3 Clta Hsd17b12 Nr1i2
Ift20 Ganab Atp5mk Tomm7 Npm1 Sec24c Cnpy2 Eif2s2 Phpt1 Agmat Tubb4b Abhd14b Hp1bp3 Btg1 Ssr1 Ywhae Ube2r2 Lman1 Cct5 Gltpd2 Ppp1r3c Ufc1 Tm9sf3 Slc16a12 Vdac3
Cdc50a Emc7 Cd63 Acsm1 Fh Ndufb6 Oaf Snrnp25 Glyatl1 Hdhd3 Mydgf Mreg Apmap Maob Rxra Ca5a Psmb7 Mtarc2 Ebp Ugt2a1 Ndufb4 F11 Hagh Aco1 Abhd17a
Igfbp7 Dnpep Brk1 Ilk Dctn2 Man2b1 Clptm1 Ndufs2 Coro1b As3mt Fkbp1a Ctsa Aifm1 Id2 Micos13 Taldo1 Tars1 Ndufa2 Rhoa Rpl36a Idh3b Adh4 Grpel1 Serinc1 Tm4sf4
Hspa8 Phb1 Acat1 Raly Cyp4a1 Chdh Sdhd Ppp1ca Bckdhb LOC100359951-2 Gabarap Furin Sigmar1 Actn4 Tm7sf2 Kdelr1 Ddx17 Gsta5 Gatd3a Aadat Eef1b2 Pdia3 Epn1 Gsr Dvl1
Selenok Psmb5 Rps18 Bhlhe40 Ndufa13 Cfl1 Sec13 Uba1 Nit1 Slc25a10 Vamp8 Crot Pfdn5 Edf1 Ccnl2 Cul4a Acadl Acp2 Gucd1 Gckr Ugt1a1 Agxt Srsf2 Tymp Tmco1
Ankh Wfdc2 Copz1 Ctsh Htra1 Hsd11b1 Laptm4a Cox16 Ndufb3 Slc41a2 Chmp2a Rps10 Ubd Sdf2 Atp6v1g1 Eef1g Adi1 Psmd4 Tuba4a Ebpl Sec11c Glrx5 Cyp4f4 Fabp7 Afmid
Cpt2 Anxa6 Rpl34 Cavin3 Ndufs8 Rad23b Pmpcb Stoml2 Psmb6 Tgm2 Uqcrc2 Ndufv1 Srpra Mrpl54 Smpd1 Hadhb Aldh7a1 Ca14 Serinc3 Angptl8 Fkbp4 Pc Col3a1 Egln2 Rpl17-2
Gpi Alad Prkcsh Phyhd1 Adipor1 Acss3 Ndufb8 Taf10 Tsku Rps13 Mrps21 F7 Sc5d Mccc2 Rcl1 Pfn1 Rpl6 Hmgcl Ormdl2 Urad Glyatl2 Gapdh Ndufb5 Ywhaz Plbd2
Mtpn Rab1a Ei24 Srebf1 Anapc5 Ndfip1 Dlst Slc25a20 Urod Mrpl52 Papss2 Fads6 Rpl22 Tecr Tgfbi Atp2a2 Psma4 Pex16 Atp6v0d1 Scarb1 Commd3 Plaat3 Tmem183a Pabpc1 Aldh1a1
Krt18 Decr1 Naca Hyou1 Gclc Cltc Fmo3 Stmp1 Cox8a Rdh16 Mgat1 Rpp21 Cyp4f6 RT1-CE16 Vkorc1 Ethe1 Pold4 Ndufa6 Prkar1a Ddx3x Lrp1 Nfe2l2 Tspan31 Morf4l2 Pdhb
Slc6a13 Slc39a14 Rassf3 Slc33a1 Acy1 Rnh1 Chmp3 Tex264 Inhbe G6pc1 Hnrnpu Serpina11 Prdx3 Cct3 Dazap2 Hoga1 Etnk2

Genes annotated directly: confidence 0, BodyMap | confidence 1, MIT (1541):
2010315B03Rikl, A0A0G2JZE1_RAT, A0A0G2KB28_RAT, Aaas, Aars2, Abcc10, Abcc4, Abcc5, Abcc9, Abcd4, Abcg1, Abcg2, Abcg5, Abhd14a, Abhd15, Abhd8, Abi3, Abitram, Ablim3, Abtb3, Acap3, Accs, Ackr3, Acot8, Actmap

Term: liver
1: A large very vascular glandular organ of vertebrates that secretes bile and causes important changes in many of the substances contained in the blood (as by converting sugars into glycogen which it stores up until required and by forming urea). 2: Any of various large compound glands associated with the digestive tract of invertebrate animals and probably concerned with the secretion of digestive enzymes.
Identifier: BTO:0000759
Parent terms: is a digestive gland; is a viscus
